Gene set: Endothelial Progenitor Cell Blood Vessel Mouse
Species: Mus musculus
Database: Enrichr library CellMarker 2024
Set type: marker genes of a cell type
Resource: http://bio-bigdata.hrbmu.edu.cn/CellMarker/

Genes (19):
Nos3, Nfatc4, Gata2, Flii, Ets1, Cdkn1c, Sox18, Vwf, Lyve1, Ets2, Il33, Cdh5, Sox9, Tie1, Kdr, Cldn5, Pecam1, Pgap1, Esam
